GO term: structural constituent of egg coat
Species: Gallus gallus
Database: Gene Ontology annotations
Description: The action of a molecule that contributes to the structural integrity of an egg coat. An egg coat is a specialized extracellular matrix that surrounds the ovum of animals. The egg coat provides structural support and can play an essential role in oogenesis, fertilization and early development.
Identifier: GO:0035804
Parent terms: is a extracellular matrix structural constituent
Aspect: molecular function
Evidence codes: IBA biological aspect of ancestor; IEA electronic annotation; ISS sequence or structural similarity

Genes annotated directly (5):
- ZP2 (zona pellucida glycoprotein 2): enables, IBA; IEA
- ZP1 (zona pellucida glycoprotein 1): enables, IBA
- ZP3 (zona pellucida sperm-binding protein 3): enables, IBA; ISS
- ZP3L2 (zona pellucida sperm-binding protein 3-like): enables, IBA; IEA
- A0A8V0ZJ05: enables, IBA; IEA
